Drug targets in DrugBank (Homo sapiens), target genes, then the drug

CCL3: ROX-888
CCL5: Heparin Disaccharide I-S
CCL5: Heparin Disaccharide Iii-S
CCNA2, CDK2: (2R)-2-({9-(1-methylethyl)-6-[(4-pyridin-2-ylbenzyl)amino]-9H-purin-2-yl}amino)butan-1-ol
CCNA2, CDK2: (2R)-2-{[4-(benzylamino)-8-(1-methylethyl)pyrazolo[1,5-a][1,3,5]triazin-2-yl]amino}butan-1-ol
CCNA2, CDK2: (2S)-N-[(3E)-5-Cyclopropyl-3H-pyrazol-3-ylidene]-2-[4-(2-oxo-1-imidazolidinyl)phenyl]propanamide
CCNA2, CDK2: 1-(3,5-DICHLOROPHENYL)-5-METHYL-1H-1,2,4-TRIAZOLE-3-CARBOXYLIC ACID
CCNA2, CDK2: 1-[4-(AMINOSULFONYL)PHENYL]-1,6-DIHYDROPYRAZOLO[3,4-E]INDAZOLE-3-CARBOXAMIDE
CCNA2, CDK2: 1-methyl-8-(phenylamino)-4,5-dihydro-1H-pyrazolo[4,3-h]quinazoline-3-carboxylic acid
CCNA2, CDK2: 2-ANILINO-6-CYCLOHEXYLMETHOXYPURINE
CCNA2, CDK2: 3-(6-CYCLOHEXYLMETHOXY-9H-PURIN-2-YLAMINO)-BENZENESULFONAMIDE
CCNA2, CDK2: 3-({2-[(4-{[6-(CYCLOHEXYLMETHOXY)-9H-PURIN-2-YL]AMINO}PHENYL)SULFONYL]ETHYL}AMINO)PROPAN-1-OL
CCNA2, CDK2: 4-(2,4-Dimethyl-1,3-thiazol-5-yl)-N-[4-(trifluoromethyl)phenyl]-2-pyrimidinamine
CCNA2, CDK2: 4-(2,4-Dimethyl-Thiazol-5-Yl)-Pyrimidin-2-Ylamine
CCNA2, CDK9, CDK2: 4-(4-methoxy-1H-pyrrolo[2,3-b]pyridin-3-yl)pyrimidin-2-amine
CCNA2, CDK9, CDK2: 4-(4-propoxy-1H-pyrrolo[2,3-b]pyridin-3-yl)pyrimidin-2-amine
CCNA2, CDK2: 4-(6-CYCLOHEXYLMETHOXY-9H-PURIN-2-YLAMINO)--BENZAMIDE
CCNA2, CDK2: 4-Methyl-5-[(2Z)-2-{[4-(4-morpholinyl)phenyl]imino}-2,5-dihydro-4-pyrimidinyl]-1,3-thiazol-2-amine
CCNA2, CDK2: 4-[(7-OXO-7H-THIAZOLO[5,4-E]INDOL-8-YLMETHYL)-AMINO]-N-PYRIDIN-2-YL-BENZENESULFONAMIDE
CCNA2, CDK2: 4-{5-[(Z)-(2-IMINO-4-OXO-1,3-THIAZOLIDIN-5-YLIDENE)METHYL]FURAN-2-YL}-2-(TRIFLUOROMETHYL)BENZENESULFONAMIDE
CCNA2, CDK2: 4-{5-[(Z)-(2-IMINO-4-OXO-1,3-THIAZOLIDIN-5-YLIDENE)METHYL]FURAN-2-YL}BENZOIC ACID
CCNA2, CDK2: 4-{5-[(Z)-(2-Imino-4-Oxo-1,3-Thiazolidin-5-Ylidene)methyl]-2-Furyl}-N-Methylbenzenesulfonamide
CCNA2, CDK2: 4-{5-[(Z)-(2-Imino-4-Oxo-1,3-Thiazolidin-5-Ylidene)methyl]furan-2-Yl}benzenesulfonamide
CCNA2, CDK2: 4-{[4-AMINO-6-(CYCLOHEXYLMETHOXY)-5-NITROSOPYRIMIDIN-2-YL]AMINO}BENZAMIDE
CCNA2, CDK2: 4-{[5-(CYCLOHEXYLOXY)[1,2,4]TRIAZOLO[1,5-A]PYRIMIDIN-7-YL]AMINO}BENZENESULFONAMIDE
CCNA2, CDK2: 5-[5,6-BIS(METHYLOXY)-1H-BENZIMIDAZOL-1-YL]-3-{[1-(2-CHLOROPHENYL)ETHYL]OXY}-2-THIOPHENECARBOXAMIDE
CCNA2, CDK2: 6-CYCLOHEXYLMETHOXY-2-(3'-CHLOROANILINO) PURINE
CCNA2, CDK2: 6-CYCLOHEXYLMETHYLOXY-2-(4'-HYDROXYANILINO)PURINE
CCNA2, CDK2: 6-O-Cyclohexylmethyl Guanine
CCNA2, CDK2: HYDROXY(OXO)(3-{[(2Z)-4-[3-(1H-1,2,4-TRIAZOL-1-YLMETHYL)PHENYL]PYRIMIDIN-2(5H)-YLIDENE]AMINO}PHENYL)AMMONIUM
CCNA2, CDK2: N-(3-cyclopropyl-1H-pyrazol-5-yl)-2-(2-naphthyl)acetamide
CCNA2, CDK2: N-[4-(2,4-DIMETHYL-THIAZOL-5-YL)-PYRIMIDIN-2-YL]-N',N'-DIMETHYL-BENZENE-1,4-DIAMINE
CCNA2, CDK2: N-cyclopropyl-4-pyrazolo[1,5-b]pyridazin-3-ylpyrimidin-2-amine
CCNA2, CDK2: Variolin B
CCNA2, CDK2: [4-(2-Amino-4-Methyl-Thiazol-5-Yl)-Pyrimidin-2-Yl]-(3-Nitro-Phenyl)-Amine
CCND1: Briciclib
CCND1, BAD, BCL2L2, BCL2L1, BCL2: Navitoclax
CCR1: BMS-817399
CCR1: CCX-354
CCR1: MLN3897
